Organism: Homo sapiens
Source: Enrichr library PhenGenI Association 2021
Set type: genes mapped to variants associated with a trait
Resource: https://www.ncbi.nlm.nih.gov/gap/phegeni

Genes (15):
ADGRG6, AJAP1, BCL2, BNC2, CASC17, HIVEP2, HSPA9P1, LBX1, LBX1-AS1, LINC00261, LINC01134, LINC01152, RNY5P7, RPL23P5, RPL41P1

Gene set: Scoliosis
